microRNA set: ErbB Signaling Pathway
Species: Homo sapiens
Database: miEAA, miRPathDB WikiPathways mature

microRNAs (177):
hsa-let-7a-3p hsa-let-7a-5p hsa-let-7c-5p hsa-let-7f-2-3p hsa-let-7g-5p hsa-miR-101-3p hsa-miR-105-5p hsa-miR-106a-5p hsa-miR-106b-3p hsa-miR-10b-5p hsa-miR-1185-1-3p hsa-miR-1185-2-3p hsa-miR-1199-3p hsa-miR-124-3p hsa-miR-1255a hsa-miR-1255b-5p hsa-miR-125a-5p hsa-miR-125b-1-3p hsa-miR-125b-5p hsa-miR-126-3p hsa-miR-1268a hsa-miR-1268b hsa-miR-132-3p hsa-miR-134-5p hsa-miR-135a-5p
hsa-miR-138-5p hsa-miR-139-5p hsa-miR-142-5p hsa-miR-143-3p hsa-miR-145-5p hsa-miR-146a-5p hsa-miR-148a-3p hsa-miR-151a-5p hsa-miR-152-3p hsa-miR-1537-5p hsa-miR-155-3p hsa-miR-155-5p hsa-miR-15a-5p hsa-miR-15b-5p hsa-miR-16-5p hsa-miR-17-5p hsa-miR-181a-5p hsa-miR-184 hsa-miR-188-5p hsa-miR-193a-3p hsa-miR-193a-5p hsa-miR-195-5p hsa-miR-196b-3p hsa-miR-196b-5p hsa-miR-199a-5p
hsa-miR-19a-3p hsa-miR-200a-3p hsa-miR-200b-3p hsa-miR-200c-3p hsa-miR-203a-3p hsa-miR-203a-5p hsa-miR-203b-5p hsa-miR-206 hsa-miR-208a-3p hsa-miR-208b-3p hsa-miR-214-3p hsa-miR-22-3p hsa-miR-221-3p hsa-miR-222-3p hsa-miR-223-3p hsa-miR-224-5p hsa-miR-23b-3p hsa-miR-27a-3p hsa-miR-27a-5p hsa-miR-27b-3p hsa-miR-28-5p hsa-miR-2861 hsa-miR-298 hsa-miR-29a-3p hsa-miR-29b-3p
hsa-miR-29c-3p hsa-miR-30a-3p hsa-miR-30a-5p hsa-miR-30c-5p hsa-miR-30d-3p hsa-miR-30e-3p hsa-miR-3134 hsa-miR-3157-5p hsa-miR-323a-3p hsa-miR-323b-3p hsa-miR-326 hsa-miR-330-5p hsa-miR-33a-5p hsa-miR-33b-5p hsa-miR-34a-5p hsa-miR-34c-5p hsa-miR-3609 hsa-miR-3617-5p hsa-miR-365a-3p hsa-miR-370-3p hsa-miR-376c-3p hsa-miR-378a-3p hsa-miR-422a hsa-miR-424-5p hsa-miR-425-5p
hsa-miR-4254 hsa-miR-4261 hsa-miR-4275 hsa-miR-429 hsa-miR-433-3p hsa-miR-4418 hsa-miR-448 hsa-miR-449a hsa-miR-450a-2-3p hsa-miR-451a hsa-miR-4524a-5p hsa-miR-4524b-5p hsa-miR-4527 hsa-miR-455-5p hsa-miR-4632-3p hsa-miR-4633-3p hsa-miR-4643 hsa-miR-4682 hsa-miR-4689 hsa-miR-4691-3p hsa-miR-4715-5p hsa-miR-4718 hsa-miR-4732-5p hsa-miR-487b-3p hsa-miR-494-3p
hsa-miR-496 hsa-miR-497-5p hsa-miR-4999-5p hsa-miR-499a-5p hsa-miR-5002-3p hsa-miR-509-3-5p hsa-miR-509-5p hsa-miR-520g-5p hsa-miR-541-5p hsa-miR-542-3p hsa-miR-543 hsa-miR-550a-3p hsa-miR-5572 hsa-miR-5692b hsa-miR-5692c hsa-miR-582-5p hsa-miR-585-3p hsa-miR-6072 hsa-miR-6074 hsa-miR-622 hsa-miR-624-5p hsa-miR-625-3p hsa-miR-641 hsa-miR-6500-5p hsa-miR-6503-5p
hsa-miR-663a hsa-miR-668-3p hsa-miR-6718-5p hsa-miR-6753-3p hsa-miR-6802-5p hsa-miR-6808-3p hsa-miR-6838-5p hsa-miR-6846-3p hsa-miR-6853-5p hsa-miR-6859-3p hsa-miR-6874-5p hsa-miR-6891-3p hsa-miR-7-5p hsa-miR-708-5p hsa-miR-7107-3p hsa-miR-7109-3p hsa-miR-744-5p hsa-miR-7973 hsa-miR-8080 hsa-miR-892b hsa-miR-9-3p hsa-miR-944 hsa-miR-95-3p hsa-miR-96-3p hsa-miR-96-5p
hsa-miR-98-3p hsa-miR-98-5p
